# Primary immunodeficiency with post-measles-mumps-rubella vaccine viral infection ORPHA:431166

Organism: Homo sapiens
Source: Enrichr library Orphanet Augmented 2021
Set type: genes associated with a disease
Resource: http://www.orphadata.org/

Genes (102):
ALOX5AP APBB1IP APOBEC3G APOL3 APOL6 ARHGAP30 ARHGAP9 B2M BIN2 BTN3A1 BTN3A3 CARINH CASP1 CCR1 CCR5 CD300A CD37 CD48 CD53 CSF2RB CTSS CYTH1 CYTH4 CYTIP DPEP2
EVI2B FGD2 FGL2 FGR GBP2 GBP5 GIMAP2 GIMAP8 GPR132 GPR65 HCLS1 IFNAR2 IL10RA IL10RB IL12RB1 IL16 IRF1 IRF2 IRF9 ITGAL ITGAX ITGB2 JAML LAPTM5 LCP2
LGALS9 LILRB1 LILRB2 LSP1 MNDA MX1 MX2 MYO1F NCF1 NCF1B NCF1C NCF4 NCKAP1L NLRC5 OAS2 PARP9 PARVG PATL2 PLEK PSMB9 PSTPIP1 PTPRC RASAL3 RIPK3 RTP4
SAMD9L SASH3 SELL SELPLG SIGLEC9 SLAMF1 SLAMF6 SNX20 SP110 STAT2 SUSD6 TAGAP TAPBPL TASL THEMIS2 TIPE2 TLR1 TNFRSF14 TNFRSF1B TRAF3IP3 TRIM22 TRIM38 TYMP UBA7 VNN2
WAS XAF1
